GO term: negative regulation of secretion
Species: Canis lupus familiaris
Database: Gene Ontology annotations
Description: Any process that stops, prevents, or reduces the frequency, rate or extent of the controlled release of a substance from a cell or a tissue.
Identifier: GO:0051048
Synonyms: down regulation of secretion; down-regulation of secretion; downregulation of secretion
Parent terms: is a regulation of secretion; is a negative regulation of transport
Regulates: negatively regulates secretion
Child terms with annotated genes: negative regulation of peptide secretion (16); negative regulation of gastric acid secretion (3); negative regulation of pancreatic juice secretion (1); negative regulation of secretion by cell (55); negative regulation of saliva secretion (2)
Aspect: biological process
Evidence codes: IEA electronic annotation

Genes annotated directly (2):
- EGF (epidermal growth factor): involved in, IEA
- ERBB3 (erb-b2 receptor tyrosine kinase 3): involved in, IEA

Further genes annotated to more specific terms (62):
RAB33B, KLF7, RHBDF1, GJA1, NEUROG1, SIRT4, TIFAB, ADTRP, NPVF, KCNJ11, IL1RAPL1, DPH3, PNKD, APOE, ERP29, DRD2, NOTCH1, PIM3, KCNB1, RAB11FIP3, SERGEF, F2R, SYT11, PTGER3, ADRA2A,
CHGA, CRH, RHBDF2, DRD3, FFAR4, TRH, STXBP3, GHRL, IRS1, SPI1, SNCA, CRHBP, CCR2, STK39, KCNK9, OPRM1, TNFRSF1B, PDE1C, CRY1, PRKN, SYT4, RSAD2, HTR1B, LEP, CRY2,
INS, CD200, SCT, ANXA1, SRRM3, FAM3D, TFF2, CBARP, DRD4, NPY2R, INHBB, RAP1A
